glycerol dehydrogenase (NAD+) activity
Schizosaccharomyces pombe, Gene Ontology annotations

Catalysis of the reaction: glycerol + NAD+ = glycerone + H+ + NADH.

Identifier: GO:0008888
Parent terms: is a oxidoreductase activity, acting on the CH-OH group of donors, NAD or NADP as acceptor
Aspect: molecular function
Evidence codes: IBA biological aspect of ancestor; IEA electronic annotation; IMP mutant phenotype

Genes annotated directly (1):
- gld1 (glycerol dehydrogenase Gld1): enables, IMP PMID:20396879; IMP PMID:3017714; IEA; IBA
